atrichia with papular lesions
Mus musculus, Rat Genome Database disease ontology annotations

An alopecia characterized by irreversible hair loss during the neonatal period on all hear-bearing areas of the body followed by development of papular lesions all over the body that has material basis in mutations in the HR gene on chromosome 8p21.3.

Identifier: DOID:0060689
Synonyms: APL; papular atrichia
Parent terms: is a autosomal recessive disease; is a vesiculobullous skin disease; is a alopecia
Evidence codes: IAGP association of genotype and phenotype; ISO sequence orthology

Genes annotated directly (2):
- Odc1 (ornithine decarboxylase, structural 1): IAGP from MouseDO
- Hr (Hr, lysine demethylase and nuclear receptor corepressor): IAGP from MouseDO; ISO from CTD; ISO from OMIM; 1 more
